Organism: Macaca mulatta
Source: Gene Ontology annotations
Aspect: molecular function
Evidence codes: IEA electronic annotation

Genes annotated directly: enables, IEA (7):
- GRIN3A (glutamate ionotropic receptor NMDA type subunit 3A)
- GRIA3 (glutamate ionotropic receptor AMPA type subunit 3)
- GLRA1 (glycine receptor alpha 1)
- GLRA4 (glycine receptor alpha 4)
- GABRE (gamma-aminobutyric acid type A receptor subunit epsilon)
- GLRA2 (glycine receptor alpha 2)
- GLRA3 (glycine receptor alpha 3)

Further genes annotated to more specific terms (57):
- A0A1D5QXE5
- CHRNA1 (cholinergic receptor nicotinic alpha 1 subunit)
- CHRNA10 (cholinergic receptor nicotinic alpha 10 subunit)
- CHRNA2 (cholinergic receptor nicotinic alpha 2 subunit)
- CHRNA3 (cholinergic receptor nicotinic alpha 3 subunit)
- CHRNA4 (cholinergic receptor nicotinic alpha 4 subunit)
- CHRNA5 (cholinergic receptor nicotinic alpha 5 subunit)
- CHRNA6 (cholinergic receptor nicotinic alpha 6 subunit)
- CHRNA7 (cholinergic receptor nicotinic alpha 7 subunit)
- CHRNA9 (cholinergic receptor nicotinic alpha 9 subunit)
- CHRNB1 (cholinergic receptor nicotinic beta 1 subunit)
- CHRNB2 (cholinergic receptor nicotinic beta 2 subunit)
- CHRNB3 (cholinergic receptor nicotinic beta 3 subunit)
- CHRNB4 (cholinergic receptor nicotinic beta 4 subunit)
- CHRND (cholinergic receptor nicotinic delta subunit)
- CHRNE (cholinergic receptor nicotinic epsilon subunit)
- CHRNG (cholinergic receptor nicotinic gamma subunit)
- GABRA1 (gamma-aminobutyric acid type A receptor subunit alpha1)
- GABRA2 (gamma-aminobutyric acid type A receptor subunit alpha2)
- GABRA3 (gamma-aminobutyric acid type A receptor subunit alpha3)
- GABRA4 (gamma-aminobutyric acid type A receptor subunit alpha4)
- GABRA5 (gamma-aminobutyric acid type A receptor subunit alpha5)
- GABRA6 (gamma-aminobutyric acid type A receptor subunit alpha6)
- GABRB1 (gamma-aminobutyric acid type A receptor subunit beta1)
- GABRB2 (gamma-aminobutyric acid type A receptor subunit beta2)
- GABRB3 (gamma-aminobutyric acid type A receptor subunit beta3)
- GABRD (gamma-aminobutyric acid type A receptor subunit delta)
- GABRG1 (gamma-aminobutyric acid type A receptor subunit gamma1)
- GABRG2 (gamma-aminobutyric acid type A receptor subunit gamma2)
- GABRG3 (gamma-aminobutyric acid type A receptor subunit gamma3)
- GABRP (gamma-aminobutyric acid type A receptor subunit pi)
- GABRQ (gamma-aminobutyric acid type A receptor subunit theta)
- GABRR1 (gamma-aminobutyric acid type A receptor subunit rho1)
- GABRR2 (gamma-aminobutyric acid type A receptor subunit rho2)
- GABRR3 (gamma-aminobutyric acid type A receptor subunit rho3)
- GLRB (glycine receptor beta)
- GRIA1 (glutamate ionotropic receptor AMPA type subunit 1)
- GRIA2 (glutamate ionotropic receptor AMPA type subunit 2)
- GRIA4 (glutamate ionotropic receptor AMPA type subunit 4)
- GRID1 (glutamate ionotropic receptor delta type subunit 1)
- GRID2 (glutamate ionotropic receptor delta type subunit 2)
- GRIK1 (glutamate ionotropic receptor kainate type subunit 1)
- GRIK2 (glutamate ionotropic receptor kainate type subunit 2)
- GRIK3 (glutamate ionotropic receptor kainate type subunit 3)
- GRIK4 (glutamate ionotropic receptor kainate type subunit 4)
- GRIK5 (glutamate ionotropic receptor kainate type subunit 5)
- GRIN1 (glutamate ionotropic receptor NMDA type subunit 1)
- GRIN2A (glutamate ionotropic receptor NMDA type subunit 2A)
- GRIN2B (glutamate ionotropic receptor NMDA type subunit 2B)
- GRIN2C (glutamate ionotropic receptor NMDA type subunit 2C)
- GRIN2D (glutamate ionotropic receptor NMDA type subunit 2D)
- GRIN3B (glutamate ionotropic receptor NMDA type subunit 3B)
- HTR3A (5-hydroxytryptamine receptor 3A)
- HTR3B (5-hydroxytryptamine receptor 3B)
- HTR3C (5-hydroxytryptamine receptor 3C)
- HTR3E (5-hydroxytryptamine receptor 3E)
- LOC719678

GO term: transmitter-gated monoatomic ion channel activity
Enables the transmembrane transfer of an ion by a channel that opens when a specific neurotransmitter has been bound by the channel complex or one of its constituent parts.
Identifier: GO:0022824
Parent terms: is a extracellular ligand-gated monoatomic ion channel activity; is a transmitter-gated channel activity
Child terms with annotated genes: glutamate-gated receptor activity (18); serotonin-gated monoatomic cation channel activity (5); GABA-gated chloride ion channel activity (15); glycine-gated chloride ion channel activity (2); transmitter-gated monoatomic ion channel activity involved in regulation of postsynaptic membrane potential (49)
